Gene list: PMC3515772-11481 2012 9409 MOESM1 ESM.xls-AD Vs MS-Down-regulated Genes In AD And MS
Species: Homo sapiens
Database: Enrichr library Rummagene signatures
Study: PMC3515772
Set type: gene sets mined from supplementary tables of open-access papers
Resource: https://rummagene.com/

Labelled down (467):
AASDH, ABCG4, ACADSB, ACAT1, ACLY, ACSL3, ACTG1, ACTN4, ADAM28, ADAM9, ADCYAP1, ADH1A, ADH1B, ADH1C, ADM, ADORA2B, AFF3, AGL, AKAP6, AKT3, ALDH1A1, ALDH1A3, ALDH7A1, ALDOB, ALG13,
ALG6, ANAPC10, ANKRA2, AP2B1, AP3S2, AP4S1, ARF4, ARHGDIB, ARV1, ASAP1, ASB1, ASGR2, ATG14, ATG5, ATP5MC3, ATP7A, ATPAF1, ATRX, AVIL, AZGP1, AZI2, BAG5, BCAM, BCL2L13, BMERB1,
BPHL, BRD8, BTN2A1, BTN2A2, BTN2A3P, C3, C4A, C4B, C4B_2, C5AR2, CABIN1, CACNA2D3, CADPS2, CALU, CAMK2G, CAMLG, CAMTA1, CASP7, CASR, CAST, CBLN2, CCPG1, CCT6A, CD109, CD81,
CDC23, CDC27, CDC45, CDK10, CDKL5, CDO1, CEBPD, CHMP2B, CKB, CNIH1, COG2, COPB1, COPS7B, COPZ1, COTL1, COX7B, CPS1, CPT2, CROT, CSTF3, CTNNA2, CUL4B, CUX2, CX3CR1, CYC1,
CYCS, CYFIP2, CYP2C18, CYP2C19, CYP2C9, CYP2D6, CYP2D7, CYRIB, DCAF8, DCPH1, DCPS, DCTN2, DCTN6, DDHD1, DDX3X, DEFA5, DHRS7, DNAJC13, DOCK11, DOK5, DPP6, DTNA, EDEM1, EEF1E1, EIF4ENIF1,
ELF2, ELOA, ENPP2, ENPP5, ENTREP1, EPRS1, ERCC5, ESRRG, EVA1C, EXOC1, EXOC4, EXTL2, F13B, F3, FANCM, FBXL14, FBXO28, FCER1G, FGF7, FH, FKBP4, FPGT, FTH1, GABRG2, GARRE1,
GATA2, GCFC2, GDAP2, GDF10, GFAP, GFM1, GIPC1, GLCE, GLO1, GMPS, GNL2, GNL3, GORASP2, GPC5, GPM6A, GPR107, GPR108, GPX5, GSTK1, GSTM1, GSTM5, GTF3C3, H1-1, HACD2, HACE1,
HADHA, HAMP, HBB, HBD, HBE1, HDHD2, HEXB, HLA-DOB, HSPBAP1, HUNK, HYLS1, IARS1, IBTK, ID2, IDH3G, IFI44, IFT52, IGFBP6, IK, IL18BP, IL1R1, IL1RAP, IMMT, IRF9, IRS4,
ITPKC, KBTBD3, KHDRBS3, KLHDC2, KLHL23, KPNA3, KRT18, KYAT1, LAMB1, LAMP2, LANCL1, LAPTM4B, LDHB, LEMD3, LIMK1, LIPT1, LPL, LRP10, LRPPRC, LRRC40, LZTS1, MAP1A, MAPK10, MAPK8IP3, MAPK9,
MAPRE3, MAT2B, MATR3, MCRS1, MED12L, MFN1, MFSD1, MICU1, MICU2, MID1, MKKS, MKRN1, MKRN2, MKRN4P, MMP15, MMUT, MOSPD1, MPI, MRPL15, MRPL39, MRPS28, MTF2, MTX2, MYL1, NAB1,
NAP1L3, NAP1L5, NBN, NCAM1, NCBP1, NDUFA6, NDUFB5, NDUFC2, NDUFC2-KCTD14, NDUFS2, NEFH, NEFM, NEK10, NFS1, NFYC, NIPSNAP2, NLN, NOL6, NPM2, NQO1, NR3C2, NR5A2, NRAS, NRCAM, NRIP1,
NUDT12, NUP155, OAT, OCIAD1, OGG1, OR2L13, ORC3, OSBPL1A, OSBPL3, OTX2, PANK1, PBX1, PCDHB2, PDE6H, PECR, PEPD, PEX5L, PEX6, PGM3, PHTF2, PHYHIPL, PIGN, PIGX, PIK3R4, PIP5K1B,
PJA2, PKM, PLSCR1, PMS1, POLR2E, POLR3F, POPDC3, PPARGC1A, PPEF1, PPIL3, PPM1D, PPP1R12A, PPP1R8, PPP2CA, PPP2R5B, PRC1, PRDM2, PRKACA, PRKCA, PRKX, PRKY, PROCR, PRPS2, PRPSAP2, PRRG1,
PRSS1, PRSS2, PRSS3, PRSS3P2, PSAP, PSMC4, PSMD14, PSME3, PTCD2, PTH, PTK2, PTPN2, PTPRJ, PVALB, PYGL, QRSL1, RAB11FIP2, RAB1A, RAB37, RAB40A, RAB40AL, RAB40B, RAD17, RASA1, RB1CC1,
RDH11, RELA, RERG, RGS20, RIN3, RLIM, RNASET2, ROS1, RPH3A, RPS6KA6, RTCA, RXRG, SCD, SCFD1, SCG3, SCN1B, SCN7A, SDAD1, SDHD, SECISBP2, SERPINA1, SERPINA3, SERPINB1, SERPINB13, SFRP1,
SH3BGRL2, SHROOM2, SLC25A17, SLC25A3, SLC44A5, SLC49A4, SLC6A8, SLITRK2, SLPI, SMIM19, SNCG, SNPH, SNTB1, SNX2, SNX24, SNX5, SORL1, SPARCL1, SPATA2, SPIN1, SPRY1, SPTBN1, SRPRA, SRPX, SSX2IP,
STAM, STARD3NL, STIM1, STK24, SUB1, SUPV3L1, SYNCRIP, TAF1B, TAF5L, TAF7, TBC1D10B, TERF1, TERF2IP, TF, TFG, TFRC, THNSL1, TIMM9, TINF2, TLN2, TLR2, TMEM59, TMEM69, TOM1L2, TPD52,
TPGS2, TPI1, TPP2, TRAPPC1, TRIP11, TRMO, TRMT10C, TRMT1L, TSC2, TSC22D1, TSNAX, TTC39B, TTC39C, TTI1, U2AF1L4, UBE3A, UBLCP1, UBXN8, UGP2, UNC50, UNC5D, USP10, USP13, VAMP1, VAV3,
VDAC1, VDAC3, VIPR1, VPS39, VPS45, WDR75, WTAP, XK, XPNPEP1, YIPF1, ZDHHC2, ZDHHC4, ZNF124, ZNF136, ZNF557, ZNF558, ZNF670
